Set: muscle hypertrophy
Species: Homo sapiens
Database: Harmonizome dataset GO Biological Process Annotations 2023
Description: The muscle system process that results in enlargement or overgrowth of all or part of a muscle organ due to an increase in the size of its muscle cells. Physiological hypertrophy is a normal process during development (it stops in cardiac muscle after adolescence) and can also be brought on in response to demand. In athletes cardiac and skeletal muscles undergo hypertrophy stimulated by increasing muscle activity on exercise. Smooth muscle cells in the uterus undergo hypertrophy during pregnancy. (Gene Ontology, GO_0014896)
Link: http://amigo.geneontology.org/amigo/term/GO_0014896
Set type: biological process
Association: gene-biological process associations from curated gene annotations
Measurement: association by literature curation

Genes (2):
CYBA, IGF1
